Set: PMC8724844-bt-30-1-98-supple2.xlsx-Hallmark pathways-MXD1 MXD1
Species: Homo sapiens
Database: Enrichr library Rummagene transcription factors
Study: PMC8724844
Set type: gene sets mined from supplementary tables of open-access papers
Resource: https://rummagene.com/

Genes (24):
TYR, ODF2, SPC24, OAT, PABPC1, TPH1, DYRK3, UQCR11, P2RY4, APOD, DYNLT3, WASL, S100A13, TGFB3, PABPC3, CHST4, CCT6A, ITIH1, CD86, AKAP1, SLC28A2, STAT4, RAD9A, WIPF1
